Relations of Homo sapiens MME in curated interaction databases, through Pathway Commons

MME interacts with ACSL4 (IntAct/BioGRID) [PMID 28514442, 33961781]; ACTB (IntAct) [PMID 15047060]; ADCYAP1 (HPRD) [PMID 9313778]; ADD2 (BioGRID) [PMID 33961781]; ADM (HPRD) [PMID 8687431]; AGT (BioGRID) [PMID 15283675]; ALDH3A2 (IntAct/BioGRID) [PMID 17342744]; ANLN (BioGRID) [PMID 31586073]; ANXA1 (IntAct) [PMID 15047060]; ANXA2 (IntAct) [PMID 15047060]; ANXA6 (IntAct) [PMID 15047060, 23289620]; APBB1 (BIND) [PMID 15778722]; APP (BIND/IntAct) [PMID 32814053]; AR (BioGRID) [PMID 32814769]; ARL1 (IntAct/BioGRID) [PMID 17342744]; ARMC10 (IntAct/BioGRID) [PMID 17342744]; ATF2 (BIND) [PMID 15546613]; ATP12A (IntAct/BioGRID) [PMID 17342744]; ATP5F1A (IntAct) [PMID 15047060]; ATP5MF (IntAct/BioGRID) [PMID 17342744]; B4GALT1 (IntAct/BioGRID) [PMID 28514442, 33961781]; CD177 (IntAct) [PMID 21193407]; CD4 (IntAct/BioGRID) [PMID 15047060]; CD81 (IntAct) [PMID 23289620]; CD9 (IntAct) [PMID 23289620].
MME interacts with CDK5RAP3 (IntAct/BioGRID) [PMID 17342744]; CEBPA (BIND) [PMID 15588942]; CEBPD (BIND) [PMID 15588942]; CEBPE (BIND) [PMID 15588942]; CLEC4M (IntAct/BioGRID) [PMID 17342744]; CMSS1 (IntAct) [PMID 23289620]; CPSF6 (IntAct/BioGRID) [PMID 17342744]; CREBBP (BIND) [PMID 15619633]; CSNK2A1 (BioGRID) [PMID 8943850, 20957047]; CSNK2B (HPRD) [PMID 8943850]; CYB5R3 (BioGRID) [PMID 31536960]; DAAM1 (IntAct) [PMID 23289620]; DDX3X (IntAct) [PMID 15047060]; DDX5 (IntAct) [PMID 15047060]; DHRS2 (IntAct) [PMID 15047060]; DNAJB12 (IntAct/BioGRID) [PMID 17342744]; DNAJC11 (BioGRID) [PMID 31536960]; DNMT1 (BIND) [PMID 15688037]; DNMT3A (BIND) [PMID 15688037]; DNMT3B (BIND) [PMID 15688037]; E2F1 (BIND) [PMID 10766737, 11799067]; E2F2 (BIND) [PMID 10766737]; E2F3 (BIND) [PMID 10766737]; E2F4 (BIND) [PMID 10766737, 11799067, 15525513, 15782160]; ECT2 (BioGRID) [PMID 31586073].
MME interacts with EDN1 (HPRD) [PMID 2201681]; EDN2 (HPRD) [PMID 2201681]; EEF1A1 (IntAct/BioGRID) [PMID 17342744]; EEF1B2 (IntAct) [PMID 15047060]; EIF3B (IntAct) [PMID 15047060]; EIF3C (IntAct) [PMID 15047060]; EIF3D (IntAct) [PMID 15047060]; EIF3E (IntAct) [PMID 15047060]; EIF3I (IntAct) [PMID 15047060]; EIF3K (IntAct) [PMID 15047060]; EIF3M (IntAct) [PMID 15047060]; EIF4A2 (IntAct) [PMID 15047060]; ELP3 (BIND) [PMID 15616580]; EMC1 (BioGRID) [PMID 27342126]; EMC2 (BioGRID) [PMID 27342126]; EMC4 (BioGRID) [PMID 27342126]; ENO1 (IntAct) [PMID 15047060]; EPHB4 (IntAct/BioGRID) [PMID 28514442, 33961781]; ESR2 (BioGRID) [PMID 29509190]; EZR (BioGRID) [PMID 20957047]; FAAH (IntAct/BioGRID) [PMID 17342744]; FAHD1 (IntAct/BioGRID) [PMID 17342744]; FAM234A (IntAct/BioGRID) [PMID 17342744]; FAM83F (IntAct/BioGRID) [PMID 17342744]; FARSB (IntAct) [PMID 15047060].
MME interacts with FECH (IntAct/BioGRID) [PMID 17342744]; FLOT2 (IntAct/BioGRID) [PMID 17342744]; FMR1 (IntAct) [PMID 32814053]; FOLH1 (IntAct/BioGRID) [PMID 17342744]; GALNT7 (IntAct/BioGRID) [PMID 28514442]; GAPDH (IntAct) [PMID 15047060]; GAST (HPRD) [PMID 2736261]; GLT8D2 (IntAct/BioGRID) [PMID 28514442, 33961781]; GNAI2 (IntAct) [PMID 15047060]; GUCD1 (IntAct) [PMID 23289620]; H2AC11 (IntAct/BioGRID) [PMID 17342744]; H2AC13 (IntAct/BioGRID) [PMID 17342744]; H2AC15 (IntAct/BioGRID) [PMID 17342744]; H2AC16 (IntAct/BioGRID) [PMID 17342744]; H2AC17 (IntAct/BioGRID) [PMID 17342744]; H2BC10 (IntAct) [PMID 15047060]; H2BC4 (IntAct) [PMID 15047060]; H2BC6 (IntAct) [PMID 15047060]; H2BC7 (IntAct) [PMID 15047060]; H2BC8 (IntAct) [PMID 15047060]; H3-4 (BIND) [PMID 15619633, 16025112]; H4C1 (BIND) [PMID 15688037]; H4C11 (BIND) [PMID 15688037]; H4C12 (BIND) [PMID 15688037]; H4C13 (BIND) [PMID 15688037].
MME interacts with H4C14 (BIND) [PMID 15688037]; H4C15 (BIND) [PMID 15688037]; H4C16 (BIND) [PMID 15688037]; H4C2 (BIND) [PMID 15688037]; H4C3 (BIND) [PMID 15688037]; H4C4 (BIND) [PMID 15688037]; H4C5 (BIND) [PMID 15688037]; H4C6 (BIND) [PMID 15688037]; H4C8 (BIND) [PMID 15688037]; H4C9 (BIND) [PMID 15688037]; HADHB (BioGRID) [PMID 31536960]; HDAC1 (BIND) [PMID 15619633, 15688037]; HDAC2 (BIND) [PMID 15619633]; HDAC3 (BIND) [PMID 15619633]; HDAC4 (BIND) [PMID 15619633]; HDAC5 (BIND) [PMID 15619633]; HDAC8 (IntAct/BioGRID) [PMID 23752268]; HES1 (BIND) [PMID 15546612]; HLA-A (IntAct) [PMID 23289620, 28514442]; HLA-DRB1 (IntAct) [PMID 23289620]; HNRNPA1 (IntAct) [PMID 15047060]; HNRNPA2B1 (IntAct) [PMID 15047060]; HNRNPD (IntAct) [PMID 15047060]; HNRNPH1 (IntAct) [PMID 15047060]; HNRNPL (BioGRID) [PMID 28611215].
MME interacts with HSP90AA1 (IntAct) [PMID 15047060]; HSP90AB1 (IntAct) [PMID 15047060]; HSPA1A (IntAct/BioGRID) [PMID 17342744]; HSPA1B (IntAct/BioGRID) [PMID 17342744]; HSPA4 (BioGRID) [PMID 17342744]; HSPA7 (BioGRID) [PMID 17342744]; HSPA8 (IntAct/BioGRID) [PMID 15047060, 17342744]; HSPB1 (IntAct/BioGRID) [PMID 17342744]; HSPD1 (IntAct) [PMID 15047060]; IGLL1 (IntAct) [PMID 23289620]; IMPDH2 (IntAct/BioGRID) [PMID 17342744]; INPP5D (IntAct/BioGRID) [PMID 17342744]; IRAG1 (IntAct/BioGRID) [PMID 17342744]; IRAK2 (IntAct/BioGRID) [PMID 17342744]; JUN (BIND) [PMID 15546613]; KAT2B (BIND) [PMID 15616580]; KBTBD3 (IntAct/BioGRID) [PMID 17342744]; KIF14 (BioGRID) [PMID 31586073]; KIF23 (BioGRID) [PMID 31586073]; KPNB1 (IntAct) [PMID 15047060]; KRT10 (IntAct/BioGRID) [PMID 17342744]; KRT25 (BIND) [PMID 15546612]; LAMTOR1 (IntAct/BioGRID) [PMID 17342744]; LCK (IntAct) [PMID 15047060]; LEMD2 (IntAct/BioGRID) [PMID 28514442].
MME interacts with LEMD3 (IntAct/BioGRID) [PMID 28514442, 33961781]; LMNA (IntAct/BioGRID) [PMID 17342744]; LONP1 (IntAct/BioGRID) [PMID 17342744]; LRPPRC (IntAct) [PMID 15047060]; LYN (BioGRID/HPRD) [PMID 8943850, 11104793]; MANEA (IntAct/BioGRID) [PMID 28514442]; MANEAL (IntAct/BioGRID) [PMID 28514442, 33961781]; MECP2 (BIND) [PMID 14633992]; MGAT1 (BioGRID) [PMID 33961781]; MMGT1 (BioGRID) [PMID 27342126]; MRPL44 (IntAct/BioGRID) [PMID 17342744]; MRPS25 (IntAct/BioGRID) [PMID 17342744]; MTDH (IntAct/BioGRID) [PMID 17342744]; MTHFD1 (IntAct/BioGRID) [PMID 17342744]; MYH9 (IntAct/BioGRID) [PMID 17342744]; MYL12A (IntAct) [PMID 15047060]; MYL6 (IntAct) [PMID 15047060]; NCL (IntAct) [PMID 15047060]; NDRG1 (IntAct/BioGRID/HPRD) [PMID 17220478]; NDUFA10 (IntAct/BioGRID) [PMID 17342744]; NDUFA9 (IntAct/BioGRID) [PMID 17342744]; NDUFB4 (IntAct/BioGRID) [PMID 17342744]; NHERF1 (IntAct/BioGRID) [PMID 17342744]; NNT (IntAct/BioGRID) [PMID 17342744]; NOLC1 (IntAct/BioGRID) [PMID 17342744].
MME interacts with NOP9 (IntAct) [PMID 23289620]; NPM1 (IntAct) [PMID 15047060]; NPPA (BioGRID/HPRD) [PMID 2531377]; NPPC (HPRD) [PMID 9232196]; NUCKS1 (IntAct/BioGRID) [PMID 17342744]; OPA1 (IntAct/BioGRID) [PMID 17342744]; PAM16 (IntAct/BioGRID) [PMID 28514442]; PCNA (IntAct/BioGRID) [PMID 17342744]; PDIA5 (IntAct/BioGRID) [PMID 17342744]; PHB1 (IntAct) [PMID 15047060]; PIAS2 (BIND) [PMID 15580267]; PIGS (BioGRID) [PMID 33961781]; PIK3CB (HPRD) [PMID 12529960]; PIK3R1 (HPRD) [PMID 12529960]; PLD6 (IntAct/BioGRID) [PMID 28514442]; POLR2A (BIND) [PMID 15546612]; POMGNT1 (IntAct/BioGRID) [PMID 28514442, 33961781]; POMK (BioGRID) [PMID 33961781]; POTEH (IntAct) [PMID 17342744]; POTEI (BioGRID) [PMID 17342744]; PRNP (BioGRID) [PMID 36543142]; PRXL2A (IntAct/BioGRID) [PMID 28514442, 33961781]; PTEN (BioGRID) [PMID 14749127, 20957047]; PTK2 (BioGRID) [PMID 11104793]; PXMP2 (IntAct/BioGRID) [PMID 28514442, 33961781].
MME interacts with RAB11A (BioGRID) [PMID 37232246]; RAB25 (BioGRID) [PMID 37232246]; RACK1 (IntAct) [PMID 15047060]; RAN (IntAct) [PMID 15047060]; RAP2B (IntAct/BioGRID) [PMID 17342744]; RBL2 (BIND) [PMID 15525513]; RBM39 (IntAct/BioGRID) [PMID 17342744]; RBPJ (BIND) [PMID 15546612]; REST (BIND) [PMID 15035981]; RGPD5 (BioGRID) [PMID 17342744]; RGPD6 (BioGRID) [PMID 17342744]; RPL11 (IntAct) [PMID 15047060]; RPL18 (IntAct) [PMID 15047060]; RPL22 (IntAct) [PMID 15047060]; RPL30 (IntAct/BioGRID) [PMID 17342744]; RPL7 (IntAct) [PMID 15047060]; RPL7A (IntAct) [PMID 15047060]; RPLP0 (IntAct) [PMID 15047060]; RPLP1 (IntAct) [PMID 15047060]; RPS10 (IntAct/BioGRID) [PMID 15047060, 17342744]; RPS12 (IntAct) [PMID 15047060]; RPS13 (IntAct) [PMID 15047060]; RPS18 (IntAct) [PMID 15047060]; RPS19 (IntAct) [PMID 15047060]; RPS23 (IntAct/BioGRID) [PMID 17342744].
MME interacts with RPS24 (IntAct) [PMID 15047060]; RPS3A (IntAct) [PMID 15047060]; RPS4X (IntAct) [PMID 15047060]; RPS7 (IntAct) [PMID 15047060]; RPS8 (IntAct) [PMID 15047060]; RPS9 (IntAct) [PMID 15047060]; RPSA (IntAct) [PMID 15047060]; RUVBL1 (IntAct/BioGRID) [PMID 17342744]; RUVBL2 (IntAct/BioGRID) [PMID 17342744]; SDF4 (IntAct/BioGRID) [PMID 17342744]; SHC1 (HPRD) [PMID 9659899]; SLC10A7 (IntAct/BioGRID) [PMID 28514442, 33961781]; SLC16A1 (IntAct/BioGRID) [PMID 17342744]; SLC22A18 (IntAct/BioGRID) [PMID 28514442]; SLX9 (IntAct) [PMID 23289620]; SMARCA4 (BIND) [PMID 15035981, 15616580]; SMARCA5 (BIND) [PMID 15616580]; SMARCC2 (BIND) [PMID 15035981]; SNRK (BioGRID) [PMID 33961781]; SP1 (BIND) [PMID 15619633]; SP3 (BIND) [PMID 15619633]; SRSF11 (IntAct/BioGRID) [PMID 17342744]; SSR4 (IntAct/BioGRID) [PMID 17342744]; SSRP1 (IntAct) [PMID 15047060]; STARD3 (IntAct/BioGRID) [PMID 28514442, 33961781].
MME interacts with SUPT16H (BIND) [PMID 15546612]; TENM3 (IntAct/BioGRID) [PMID 28514442, 33961781]; TEX101 (IntAct/BioGRID) [PMID 30097533]; TM9SF1 (IntAct/BioGRID) [PMID 17342744]; TMEM164 (BioGRID) [PMID 33961781]; TMEM223 (IntAct/BioGRID) [PMID 28514442, 33961781]; TMT1A (IntAct/BioGRID) [PMID 17342744]; TNPO1 (IntAct/BioGRID) [PMID 15047060, 17342744]; TRIM67 (BioGRID) [PMID 36215168]; TUBA1A (IntAct) [PMID 15047060]; TUBB (IntAct) [PMID 15047060]; TUBB8 (IntAct/BioGRID) [PMID 17342744]; UBAC2 (IntAct/BioGRID) [PMID 17342744]; UBB (IntAct) [PMID 15047060]; UTRN (IntAct/BioGRID) [PMID 17342744]; VDAC1 (IntAct) [PMID 15047060]; VDAC2 (IntAct/BioGRID) [PMID 15047060, 17342744]; VDAC3 (IntAct) [PMID 15047060]; VIM (IntAct) [PMID 15047060]; VIP (HPRD) [PMID 9313778]; XRCC5 (IntAct/BioGRID) [PMID 17342744]; YBX1 (IntAct) [PMID 15047060]; ZMPSTE24 (IntAct/BioGRID) [PMID 17342744].